Organism: Homo sapiens
Source: Harmonizome dataset GO Biological Process Annotations 2015
Set type: biological process

Genes (27):
AP3B1, AP3M1, BECN1, GCC2, GOSR2, HGS, LAMTOR4, LAMTOR5, NAGPA, NEDD4, PIK3R4, RAB7A, SCARB2, SH3BP4, SNF8, SNX16, SORL1, TRAPPC8, VPS13A, VPS13C, VPS13D, VPS25, VPS28, VPS41, VTI1A,
VTI1B, ZFYVE16

Gene set: protein localization to vacuole
A process in which a protein is transported to, or maintained at, a location in a vacuole. (Gene Ontology, GO_0072665)
Link: http://amigo.geneontology.org/amigo/term/GO:0072665
